vascular shoot axis meristematic apical cell, shoot meristematic apical cell
Oryza sativa, Plant Cell Marker DataBase

Plant Ontology: PO:0030024
Tissue: shoot meristematic apical cell

Markers, experimental evidence (5):
- LOC_Os06g39640: PMID 12000455
- LOC_Os06g06320: PMID 29487275
- LOC_Os02g13560: PMID 20180912
- LOC_Os06g06300: PMID 29487275
- LOC_Os02g56310: PMID 15753102
